# axolemma

Organism: Rattus norvegicus
Source: Gene Ontology annotations
Aspect: cellular component
Evidence codes: IDA direct assay; IEA electronic annotation; ISO sequence orthology

The portion of the plasma membrane surrounding an axon; it is a specialized trilaminar random mosaic of protein molecules floating within a fluid matrix of highly mobile phospholipid molecules, 7-8 nm in thickness.

Genes annotated directly (13):
- Kcnc2 (potassium voltage-gated channel subfamily C member 2): located in, IDA PMID:15488478
- Ank1 (ankyrin 1): located in, IDA PMID:2139035
- Thy1 (Thy-1 cell surface antigen): located in, IDA PMID:22479590
- Sptbn1 (spectrin, beta, non-erythrocytic 1): located in, IEA; ISO
- Adora2a (adenosine A2a receptor): located in, IDA PMID:16481441
- Atp1a3 (ATPase Na+/K+ transporting subunit alpha 3): located in, IDA PMID:2540801
- Myo1d (myosin ID): located in, IDA PMID:15809075
- Kcnj11 (potassium inwardly-rectifying channel, subfamily J, member 11): located in, IDA PMID:20102598
- Adora1 (adenosine A1 receptor): located in, IDA PMID:16481441
- Kcnc1 (potassium voltage-gated channel subfamily C member 1): located in, IEA; ISO
- Kcnh1 (potassium voltage-gated channel subfamily H member 1): located in, IDA PMID:20111597
- Cntnap2 (contactin associated protein 2): located in, IDA PMID:10624965; IEA; ISO
- Gabbr1 (gamma-aminobutyric acid type B receptor subunit 1): located in, IDA PMID:17924569

Genes annotated directly: located in, ISO (9):
Ache, Chrna7, Epb41l3, Kcnc3, Mapk8ip3, Mapt, Robo1, Robo2, Slc1a2

Identifier: GO:0030673
Synonyms: axonal membrane
Parent terms: is a neuron projection membrane; part of main axon
